ETRIPAMIL
Homo sapiens, Probes & Drugs

Targets (9):
- CACNA1A (calcium voltage-gated channel subunit alpha1 A): blocker
- CACNA1C (calcium voltage-gated channel subunit alpha1 C): blocker
- CACNA1D (calcium voltage-gated channel subunit alpha1 D): blocker
- CACNA1F (calcium voltage-gated channel subunit alpha1 F): blocker
- CACNA1S (calcium voltage-gated channel subunit alpha1 S): blocker
- CACNB1 (calcium voltage-gated channel auxiliary subunit beta 1): blocker
- CACNB2 (calcium voltage-gated channel auxiliary subunit beta 2): blocker
- CACNB3 (calcium voltage-gated channel auxiliary subunit beta 3): blocker
- CACNB4 (calcium voltage-gated channel auxiliary subunit beta 4): blocker
